BL9062 (CDC6)
Homo sapiens, Harmonizome dataset NURSA Protein Complexes

Set type: protein complex
Association: protein-protein complex associations by identification of protein in complex recovered using IP-MS
Measurement: protein complex by immuno-precipitation followed by mass spectrometry

Genes (66):
- ACTBL2 (actin beta like 2)
- ACTG1 (actin gamma 1)
- ACTG2 (actin gamma 2, smooth muscle)
- C4B (complement C4B (Chido/Rodgers blood group))
- CDC6 (cell division cycle 6)
- CHD7 (chromodomain helicase DNA binding protein 7)
- DCD (dermcidin)
- DSP (desmoplakin)
- EEF1A2 (eukaryotic translation elongation factor 1 alpha 2)
- EPS15L1 (epidermal growth factor receptor pathway substrate 15 like 1)
- EXOSC4 (exosome component 4)
- HNRNPU (heterogeneous nuclear ribonucleoprotein U)
- HSPA1B (heat shock protein family A (Hsp70) member 1B)
- HSPA1L (heat shock protein family A (Hsp70) member 1 like)
- HSPA2 (heat shock protein family A (Hsp70) member 2)
- HSPA5 (heat shock protein family A (Hsp70) member 5)
- HSPA6 (heat shock protein family A (Hsp70) member 6)
- HSPA8 (heat shock protein family A (Hsp70) member 8)
- HSPB1 (heat shock protein family B (small) member 1)
- JAKMIP2 (janus kinase and microtubule interacting protein 2)
- LMNA (lamin A/C)
- LRP4 (LDL receptor related protein 4)
- LYZ (lysozyme)
- MAP4 (microtubule associated protein 4)
- MATR3 (matrin 3)
- MYH9 (myosin heavy chain 9)
- MYL12A (myosin light chain 12A)
- MYL6 (myosin light chain 6)
- MYL6B (myosin light chain 6B)
- NHP2 (NHP2 ribonucleoprotein)
- NT5C1A (5'-nucleotidase, cytosolic IA)
- NUCLEOLIN (nucleolin multifunctional protein)
- NUDC (nuclear distribution C, dynein complex regulator)
- NUMA1 (nuclear mitotic apparatus protein 1)
- OR6T1 (olfactory receptor family 6 subfamily T member 1)
- PCBP1 (poly(rC) binding protein 1)
- PCMTD1 (protein-L-isoaspartate (D-aspartate) O-methyltransferase domain containing 1)
- PIH1D2 (PIH1 domain containing 2)
- PLEKHM1 (pleckstrin homology and RUN domain containing M1)
- PPP1R2 (protein phosphatase 1 regulatory inhibitor subunit 2)
- PROC (protein C, inactivator of coagulation factors Va and VIIIa)
- PTPN23 (protein tyrosine phosphatase non-receptor type 23)
- RACGAP1 (Rac GTPase activating protein 1)
- RFC3 (replication factor C subunit 3)
- RPL10A (ribosomal protein L10a)
- RPL11 (ribosomal protein L11)
- RPL13 (ribosomal protein L13)
- RPL7 (ribosomal protein L7)
- RPLP0 (ribosomal protein lateral stalk subunit P0)
- RPLP2 (ribosomal protein lateral stalk subunit P2)
- RPS19 (ribosomal protein S19)
- RPS4X (ribosomal protein S4 X-linked)
- SP1 (Sp1 transcription factor)
- SPATA7 (spermatogenesis associated 7)
- SPECC1L (sperm antigen with calponin homology and coiled-coil domains 1 like)
- ST8SIA2 (ST8 alpha-N-acetyl-neuraminide alpha-2,8-sialyltransferase 2)
- TDRD3 (tudor domain containing 3)
- TNIK (TRAF2 and NCK interacting kinase)
- TOP2A (DNA topoisomerase II alpha)
- TOP2B (DNA topoisomerase II beta)
- TUBA3E (tubulin alpha 3e)
- TUBB (tubulin beta class I)
- TUBB2A (tubulin beta 2A class IIa)
- TUBB4B (tubulin beta 4B class IVb)
- TUBB6 (tubulin beta 6 class V)
- XPNPEP2 (X-prolyl aminopeptidase 2)
